Compound: PIMOZIDE
Species: Homo sapiens
Database: DGIdb

Targets (31):
- CYP3A4 (cytochrome P450 family 3 subfamily A member 4): DTC
- DRD1 (dopamine receptor D1): inhibitor; ChEMBL
- NPSR1 (neuropeptide S receptor 1): DTC
- HIF1A (hypoxia inducible factor 1 subunit alpha): DTC
- DRD4 (dopamine receptor D4): inhibitor; ChEMBL
- CACNA1H (calcium voltage-gated channel subunit alpha1 H): blocker; GuideToPharmacology
- MAPK1 (mitogen-activated protein kinase 1): DTC
- MPHOSPH8 (M-phase phosphoprotein 8): DTC
- HRH1 (histamine receptor H1): inhibitor; GuideToPharmacology
- RXRA (retinoid X receptor alpha): DTC
- ATXN2 (ataxin 2): DTC
- HTR1A (5-hydroxytryptamine receptor 1A): inhibitor; GuideToPharmacology
- AR (androgen receptor): DTC
- CYP2C19 (cytochrome P450 family 2 subfamily C member 19): DTC
- DRD3 (dopamine receptor D3): inhibitor; ChEMBL, GuideToPharmacology
- DRD2 (dopamine receptor D2): inhibitor; ChEMBL, GuideToPharmacology, TEND, TTD, TdgClinicalTrial
- IDH1 (isocitrate dehydrogenase (NADP(+)) 1): DTC
- TP53 (tumor protein p53): DTC
- XBP1 (X-box binding protein 1): DTC
- HTR2A (5-hydroxytryptamine receptor 2A): inhibitor; ChEMBL, GuideToPharmacology
- KCNA10 (potassium voltage-gated channel subfamily A member 10): blocker; GuideToPharmacology
- MTOR (mechanistic target of rapamycin kinase): DTC
- CYP2D6 (cytochrome P450 family 2 subfamily D member 6 (gene/pseudogene)): DTC, FDA, PharmGKB
- CACNA1I (calcium voltage-gated channel subunit alpha1 I): blocker; GuideToPharmacology
- PPARD (peroxisome proliferator activated receptor delta): DTC
- ATAD5 (ATPase family AAA domain containing 5): DTC
- CBX1 (chromobox 1): DTC
- THPO (thrombopoietin): DTC
- DRD5 (dopamine receptor D5): inhibitor; ChEMBL
- KCNH2 (potassium voltage-gated channel subfamily H member 2): DTC
- KDM4A (lysine demethylase 4A): DTC
